Organism: Homo sapiens
Source: miEAA, GO Annotations indirect mature

microRNAs (198):
hsa-miR-942-5p, hsa-miR-17-5p, hsa-miR-138-5p, hsa-miR-4768-5p, hsa-miR-148a-3p, hsa-miR-764, hsa-miR-6838-5p, hsa-miR-625-5p, hsa-miR-6833-3p, hsa-miR-651-3p, hsa-miR-875-3p, hsa-miR-152-5p, hsa-miR-4729, hsa-miR-5706, hsa-miR-1252-3p, hsa-miR-584-5p, hsa-miR-5703, hsa-miR-7110-5p, hsa-miR-8076, hsa-miR-4533, hsa-miR-601, hsa-miR-10a-5p, hsa-miR-6842-5p, hsa-miR-6787-3p, hsa-miR-31-5p,
hsa-miR-4496, hsa-miR-363-5p, hsa-miR-6873-3p, hsa-miR-7159-3p, hsa-miR-513a-5p, hsa-miR-513a-3p, hsa-miR-3609, hsa-miR-301a-3p, hsa-miR-15b-5p, hsa-miR-922, hsa-miR-106b-5p, hsa-miR-497-5p, hsa-miR-194-5p, hsa-miR-103b, hsa-miR-6752-5p, hsa-miR-20a-3p, hsa-miR-4292, hsa-miR-16-1-3p, hsa-miR-4516, hsa-miR-4694-3p, hsa-miR-4472, hsa-miR-3978, hsa-miR-29b-1-5p, hsa-miR-516b-5p, hsa-miR-4790-3p,
hsa-miR-20b-5p, hsa-miR-3614-3p, hsa-miR-6756-5p, hsa-miR-6835-5p, hsa-miR-3606-3p, hsa-miR-640, hsa-miR-6854-5p, hsa-miR-4793-3p, hsa-miR-4651, hsa-miR-548d-3p, hsa-miR-6751-5p, hsa-miR-6790-3p, hsa-miR-513c-3p, hsa-miR-380-5p, hsa-miR-34a-3p, hsa-miR-99a-5p, hsa-miR-7106-5p, hsa-miR-5011-5p, hsa-miR-6511a-3p, hsa-miR-6886-3p, hsa-miR-301b-3p, hsa-miR-1273c, hsa-miR-214-3p, hsa-miR-6511b-3p, hsa-miR-1275,
hsa-miR-708-5p, hsa-miR-3620-3p, hsa-miR-548h-3p, hsa-miR-3688-3p, hsa-miR-6081, hsa-miR-20a-5p, hsa-miR-5010-5p, hsa-miR-130a-3p, hsa-miR-593-3p, hsa-miR-6880-3p, hsa-miR-4295, hsa-miR-511-5p, hsa-miR-216a-5p, hsa-miR-106a-5p, hsa-miR-4770, hsa-miR-5579-5p, hsa-miR-4665-5p, hsa-miR-3977, hsa-miR-6803-5p, hsa-miR-3529-3p, hsa-miR-4775, hsa-miR-34a-5p, hsa-miR-98-5p, hsa-miR-519d-3p, hsa-miR-6792-5p,
hsa-miR-152-3p, hsa-miR-519a-3p, hsa-miR-548bb-3p, hsa-miR-125a-3p, hsa-miR-4525, hsa-miR-519b-3p, hsa-miR-3934-5p, hsa-miR-103a-2-5p, hsa-miR-526b-3p, hsa-miR-519c-3p, hsa-miR-195-5p, hsa-miR-6766-5p, hsa-miR-326, hsa-miR-362-3p, hsa-miR-759, hsa-miR-6791-5p, hsa-miR-454-3p, hsa-miR-335-3p, hsa-miR-4708-5p, hsa-miR-603, hsa-miR-338-5p, hsa-miR-377-3p, hsa-miR-665, hsa-miR-190a-3p, hsa-miR-200b-3p,
hsa-miR-18a-5p, hsa-miR-3202, hsa-miR-765, hsa-miR-21-5p, hsa-miR-6088, hsa-miR-548c-3p, hsa-miR-148b-3p, hsa-miR-4782-5p, hsa-miR-34b-5p, hsa-miR-4796-3p, hsa-miR-4635, hsa-miR-940, hsa-miR-335-5p, hsa-miR-3065-5p, hsa-miR-504-5p, hsa-miR-4482-3p, hsa-miR-885-3p, hsa-miR-555, hsa-miR-3941, hsa-miR-6861-5p, hsa-miR-424-5p, hsa-miR-4789-3p, hsa-miR-210-3p, hsa-miR-5583-3p, hsa-miR-4434,
hsa-miR-15a-5p, hsa-miR-8485, hsa-miR-4503, hsa-miR-6825-5p, hsa-miR-124-3p, hsa-miR-1299, hsa-miR-4531, hsa-miR-26b-5p, hsa-miR-548z, hsa-miR-198, hsa-miR-3191-5p, hsa-miR-324-5p, hsa-miR-143-3p, hsa-miR-4447, hsa-miR-4789-5p, hsa-miR-6742-3p, hsa-miR-92a-2-5p, hsa-miR-548ah-5p, hsa-miR-6807-3p, hsa-miR-193b-3p, hsa-miR-329-3p, hsa-miR-539-5p, hsa-miR-217-5p, hsa-miR-4698, hsa-miR-130b-3p,
hsa-miR-1297, hsa-miR-6845-3p, hsa-let-7c-5p, hsa-miR-6821-3p, hsa-miR-3666, hsa-miR-605-3p, hsa-miR-103a-3p, hsa-let-7a-5p, hsa-miR-16-5p, hsa-miR-4284, hsa-miR-608, hsa-miR-7703, hsa-miR-1468-3p, hsa-miR-4777-3p, hsa-miR-570-3p, hsa-miR-378a-5p, hsa-miR-29c-3p, hsa-miR-548ac, hsa-miR-6128, hsa-miR-4705, hsa-miR-6736-3p, hsa-miR-93-5p, hsa-miR-3662

microRNA set: negative regulation of interleukin-10 production (GO:0032693)
